# NORTRIPTYLINE

Organism: Homo sapiens
Source: DGIdb

Targets (30):
- ADGRL3 (adhesion G protein-coupled receptor L3): PharmGKB
- ADRA1A (adrenoceptor alpha 1A): inhibitor; GuideToPharmacology
- ADRA2A (adrenoceptor alpha 2A): PharmGKB
- AKT1 (AKT serine/threonine kinase 1): PharmGKB
- ATXN2 (ataxin 2): DTC
- BDNF (brain derived neurotrophic factor): PharmGKB
- CACNG2 (calcium voltage-gated channel auxiliary subunit gamma 2): PharmGKB
- CES1 (carboxylesterase 1): PharmGKB
- COMT (catechol-O-methyltransferase): PharmGKB
- CRHR1 (corticotropin releasing hormone receptor 1): PharmGKB
- CYP2D6 (cytochrome P450 family 2 subfamily D member 6 (gene/pseudogene)): DTC, FDA
- DDIT4 (DNA damage inducible transcript 4): PharmGKB
- DRD1 (dopamine receptor D1): DTC
- DRD3 (dopamine receptor D3): PharmGKB
- EPHX1 (epoxide hydrolase 1): PharmGKB
- FCHSD1 (FCH and double SH3 domains 1): PharmGKB
- GNB3 (G protein subunit beta 3): PharmGKB
- GRIK2 (glutamate ionotropic receptor kainate type subunit 2): PharmGKB
- GRIK4 (glutamate ionotropic receptor kainate type subunit 4): PharmGKB
- HTR1A (5-hydroxytryptamine receptor 1A): PharmGKB
- KCNJ10 (potassium inwardly rectifying channel subfamily J member 10): blocker; GuideToPharmacology
- NEFM (neurofilament medium chain): PharmGKB
- PPM1A (protein phosphatase, Mg2+/Mn2+ dependent 1A): PharmGKB
- RGS4 (regulator of G protein signaling 4): PharmGKB
- RPTOR (regulatory associated protein of MTOR complex 1): PharmGKB
- SLC39A14 (solute carrier family 39 member 14): PharmGKB
- SLC6A2 (solute carrier family 6 member 2): inhibitor; GuideToPharmacology, TEND, TdgClinicalTrial
- SLC6A4 (solute carrier family 6 member 4): inhibitor; GuideToPharmacology, TEND, TTD, TdgClinicalTrial
- TP53 (tumor protein p53): DTC
- UST (uronyl 2-sulfotransferase): PharmGKB
